Haliscomenobacter hydrossis DSM 1100: curated Gene Ontology annotations
Source: UniProt-GOA
Evidence codes: EXP inferred from experiment; IDA direct assay

FMN binding (molecular function, GO:0010181)
- IYD (Iodotyrosine deiodinase): enables, IDA PMID:24153409

iodotyrosine deiodinase activity (molecular function, GO:0140616)
- IYD: enables, IDA PMID:24153409; enables, EXP PMID:28157283
